# Ogt (O-linked N-acetylglucosamine (GlcNAc) transferase (UDP-N-acetylglucosamine:polypeptide-N-acetylglucosaminyl transferase))

Organism: Mus musculus
Source: ChIP-Atlas target genes
Method: ChIP-seq peaks within 1 kb of the transcription start site, averaged over public experiments; at most 1,000 genes are listed

Genes ranked by mean peak score (610):
Rps29, H2-L, H2-D1, Fosb, H2-Q9, H2-Q7, Asmt, H2-K1, Mcrs1, H2-Q8, H2-Q6, Ints6, Hsp90aa1, Nr1d1, Tnfaip3, Mtmr14, Uspl1, Nfkb2, Fosl2, Hivep1, Rabgef1, Arpin, Denr, Ints13, Fgfr1op2,
Sfi1, Slc38a7, Oasl1, Hspa8, Zfp607b, Cxcl10, Dlgap4, Slc35b2, Spag9, Xpnpep3, St13, Hnrnpa2b1, Cbx3, Egr3, Hspa1b, Tial1, Ccdc107, Zbtb26, Rabgap1, Lin54, Rnf38, Foxp1, Sh3tc1, Myd88, Fuca2,
Acaa1a, Fyco1, Il15, Stip1, Cd40, Cd276, Hsp90ab1, Camkk2, Sspn, Zfp869, Birc3, Oas3, Gramd1a, C1qa, Prr5l, Prkab2, Bag6, Rbm39, Hspe1, Hspd1, Kirrel1, Hspa1l, Hspa1a, Nup153, Ubn2,
Ddx17, Ebi3, Smg7, Egr4, Tnpo3, Myadm, C3ar1, Ca13, Ppm1m, Mrpl34, Nktr, Gpbp1, Rbm25, Esyt2, Atg16l2, Nfkbiz, Vps33b, Lrrc61, Kras, Tinf2, Tssk6, Ndufa13, Aasdh, Pfkp, Nr6a1,
Maml1, Cox7a1, Ccdc117, Chordc1, Tut7, Mboat2, Dnajb1, Sfr1, Lsr, Fam187b, H2-Q4, Cmklr1, Pradc1, Malt1, Cct7, Ftl1, Zfhx3, Arih2, Uhrf1, Slc29a1, Fem1a, Vps18, Neurl3, Fbxo6, Elmod2,
Hps6, Rnf20, Ccnl1, Gpr137, Chmp5, Bag1, Bad, Lrmda, Fcrlb, Hspb1, Atp6v0a2, Sh3bp2, Hrh1, 9430015G10Rik, Zfp446, Dusp2, Ccnd3, Maz, Mxd1, C1qb, Phf12, Orai2, Cradd, Arhgap22, Nup58,
Desi2, Rasgef1b, R3hdm2, Ankrd11, Dagla, Slc35e2, Iqgap3, Arih1, Slc39a10, Ptgs2, Nr1d2, Mpc2, Dcaf6, Vipas39, Skil, Ndufs2, Ahsa1, H4c3, Itga4, Ric8b, Dot1l, Smarca5, Atr, 1700065D16Rik, Svop,
Oaz1, Ncf4, Dynll1, Adamts13, Zfp335, Hmgcl, Gadd45b, Rab5if, Ndc80, Itpkc, Cuta, Zfp617, Mpp7, Vmn2r4, Icam1, Spo11, Slc31a1, Fkbp15, Sel1l, Inip, Clec12a, Shoc2, Npm2, Ccdc61, Bbip1,
Tnf, Ppp1r15a, Plekha4, Manbal, Wdr45b, Slc11a1, Mvk, Mmab, Hsph1, Eef1a1, St7, Relb, Rbms1, Tsacc, Tcte3, Snx3, H1f8, Dynlt2a2, Ermardl1, Dynlt2a3, Dux, Cct3, Kbtbd7, E2f8, Wrap53,
Trp53, Nfkbia, Klf3, Fkbp4, Ehd1, Ermardl2, Sbno2, Hspbp1, Nudc, Nfkbie, Snd1, Smim11, Rpusd2, Poglut2, Mctp1, Cyrib, Bivm, Zfp317, Vamp4, Pnkd, Insig1, Aamp, Pdcd7, Mideas, Crtc1,
Calr, Calm1, Rras, Lilrb4b, Il3ra, Hnrnpr, Dohh, Chaf1b, Stat3, Stxbp1, Psmb2, Slc37a4, Pdp2, Smarca4, Gas7, Rsrp1, Pogz, Hint3, Eif4ebp1, D2hgdh, Tgm2, Nod2, Nlrp3, Eif5, Pierce1,
Ttc9, Stk40, Rbpms, Qrich1, Mapk14, Ltv1, Eif5a, Alkbh5, Abhd6, Sycp1, Rps11, Nsun6, Atat1, Arl5b, Serpini1, Rara, Pdcd10, Ccrl2, 1700030J22Rik, Zc3h18, Sppl2a, Khdrbs1, Ubqln1, Smdt1, Prpf38a,
Orc1, Mapkapk5, Trim35, Slc39a1, Ipo7, Gna15, Nutf2, Zswim4, Nadk, H60b, Eif1, Tpt1, Prss22, Eps15, Efna2, Ankrd13c, Acot7, Tnip3, Tmem129, Tet3, Tank, Tacc3, Eif4e, Zcwpw2, Utp3,
Sphk2, Rps19, Rpl18, Dnaja1, Cd37, Azi2, Zfp719, Degs1, Cct4, Srp54c, Srp54b, Ccnf, Sptan1, Lmna, Ipo5, Gss, Eif2b2, Zswim7, Ttc19, Rmdn3, Rhoq, Azin1, Appl1, Serac1, Irf1,
Ifi207, Hcst, Gtf2h5, Zfp868, Thoc1, Opa3, Lgals9, Gspt1, Gm1070, Ezhip, Zfp429, Tln1, Galnt6, Creb3, Anapc15, Zfp456, Zbtb5, Riox1, Ermard, Trpc4ap, Taf4b, Spaca1, Nudt9, Man1c1, Fam187a,
Tlk2, Oxnad1, Kmt2a, Hbp1, Elp5, Dph3, Dock7, Ctdnep1, Ankrd17, Sgpl1, Rsl1, Ly6k, Zfp84, Ubxn1, Tsku, Sde2, Phyh, Usp20, Tpm1, Rnf166, Kcna5, Dennd2a, Ctu2, Camta1, BC005624,
Aldh1a2, Vamp3, Pgm2l1, Hspa4l, Zscan29, Usp12, Prdm6, Mthfs, Cfp, Abhd18, Hapstr1, Slfn2, Sgta, Rsad2, Nat10, Kri1, Dhx33, Dffa, Rps16, Plod2, Fbxo33, Daglb, Cnpy3, Cct5, Bms1,
Atpsckmt, Arl4a, Slmap, Gba1, Ccl4, Arf3, Zfp978, Tmem132a, Slc27a4, Rnd1, Lilrb4a, Ing5, Clptm1l, Ranbp2, Parp2, Diaph1, Ap2s1, Actn4, Akt2, Zc3h12a, Zc3h10, Setx, Rbks, Fosl1, Ddx49,
Cope, Babam2, Aldh18a1, Zfand2a, Ticam1, Gtf2b, Calm3, Ptpn3, Golga1, Ift54, Fcgr4, Ints9, Hmbox1, Clu, Ccdc150, Atxn7l3, Tsnaxip1, Smo, Scamp5, Ranbp10, Fam168a, Ankrd12, Zfp687, Trpm2, Dennd2b,
Szrd1, Supt5, Insr, Hinfp, Wdr77, Ttc41, Mars1, Hsp90b1, Grcc10, Get3, Exosc8, Atp5pb, Alg5, Trim56, Setd2, Man1b1, Fbxw7, Edem1, Agl, Sdc4, Rnf31, Psme2, Mib2, Isy1, Zfp637,
Lman2, Exoc6b, Ndufv3, 2510009E07Rik, Rab33b, Cfap97, Prkag1, Ppfibp1, Phactr4, Jak2, H3c6, Ppm1a, Clp1, Zfp521, Zbtb9, Tmcc3, Ssbp2, Sptb, Noc4l, Dpy19l4, Ddx51, Col6a2, Zdhhc3, Rgcc, Polk,
Pigv, Phb1, Exosc7, Cert1, 1700016H13Rik, Zfp639, Uvrag, Scand1, Plekhg3, Pcmt1, Cnbd2, Chgb, Sema4b, Mageb3, Lamp1, Fam167a, Ctdspl2, Akap11, Tmem161a, Prrc2a, Nudt18, Ercc6l2, Bag3, Mael, Dnm1l,
Dab2ip, Cops8, Atg7, Vmp1, Ptrh2, Prepl, Mndal, Erlin1, Camkmt, Ap3d1, Sema6a, Trp53inp1, Rab40c, Pold3, Macrod2, Katnbl1, Pdzrn3, Thap12, Snap23, Rrs1, Ddhd2, Cebpa, Zfp566, Ube2j2, Pbx3,
Mthfsl, Flywch1, Dbnl, Bicd2, Abhd3, Yod1, Gorasp2, Septin2, Rubcn, Mtmr6, Hdlbp, Fyttd1, Cpsf1, Thrap3, Hspa4, Faf1, Xpot, Mrps23, Ilf3, Cwc22, Ttc14, Abtb1, Tomm20, Zfp382, Polr1d,
Lnx2, Zfp787, Psmd3, Mgrn1, Fuz, Mycbp2, Mmgt2, Lrrc75a, Ube2z, Zfp786
